Organism: Homo sapiens
Source: miEAA, miRWalk GO mature

microRNAs (101):
- hsa-let-7b-5p
- hsa-let-7c-5p
- hsa-let-7e-5p
- hsa-let-7g-5p
- hsa-miR-1-3p
- hsa-miR-101-3p
- hsa-miR-106a-5p
- hsa-miR-106b-3p
- hsa-miR-106b-5p
- hsa-miR-107
- hsa-miR-10a-5p
- hsa-miR-10b-5p
- hsa-miR-1180-3p
- hsa-miR-122-5p
- hsa-miR-1226-3p
- hsa-miR-124-3p
- hsa-miR-1245a
- hsa-miR-125a-5p
- hsa-miR-125b-2-3p
- hsa-miR-125b-5p
- hsa-miR-128-3p
- hsa-miR-1301-3p
- hsa-miR-130a-3p
- hsa-miR-130b-3p
- hsa-miR-130b-5p
- hsa-miR-132-3p
- hsa-miR-133b
- hsa-miR-141-3p
- hsa-miR-146a-5p
- hsa-miR-146b-3p
- hsa-miR-146b-5p
- hsa-miR-148b-3p
- hsa-miR-150-5p
- hsa-miR-155-5p
- hsa-miR-15a-5p
- hsa-miR-15b-5p
- hsa-miR-16-5p
- hsa-miR-17-3p
- hsa-miR-17-5p
- hsa-miR-181a-5p
- hsa-miR-181c-5p
- hsa-miR-183-5p
- hsa-miR-185-5p
- hsa-miR-186-5p
- hsa-miR-18a-3p
- hsa-miR-18a-5p
- hsa-miR-192-5p
- hsa-miR-193b-3p
- hsa-miR-194-5p
- hsa-miR-196a-5p
- hsa-miR-200b-3p
- hsa-miR-200c-3p
- hsa-miR-20a-5p
- hsa-miR-21-5p
- hsa-miR-215-5p
- hsa-miR-218-5p
- hsa-miR-221-3p
- hsa-miR-222-3p
- hsa-miR-24-3p
- hsa-miR-25-3p
- hsa-miR-26a-5p
- hsa-miR-26b-5p
- hsa-miR-27a-3p
- hsa-miR-27b-3p
- hsa-miR-29b-2-5p
- hsa-miR-29c-3p
- hsa-miR-302b-3p
- hsa-miR-30b-5p
- hsa-miR-30c-5p
- hsa-miR-31-5p
- hsa-miR-32-5p
- hsa-miR-324-3p
- hsa-miR-324-5p
- hsa-miR-326
- hsa-miR-331-3p
- hsa-miR-335-5p
- hsa-miR-339-5p
- hsa-miR-33a-5p
- hsa-miR-340-5p
- hsa-miR-34a-5p
- hsa-miR-34b-3p
- hsa-miR-34c-5p
- hsa-miR-361-3p
- hsa-miR-375-3p
- hsa-miR-423-5p
- hsa-miR-455-3p
- hsa-miR-505-3p
- hsa-miR-524-5p
- hsa-miR-577
- hsa-miR-615-3p
- hsa-miR-652-3p
- hsa-miR-671-5p
- hsa-miR-7-5p
- hsa-miR-708-5p
- hsa-miR-744-5p
- hsa-miR-877-3p
- hsa-miR-9-5p
- hsa-miR-92a-3p
- hsa-miR-92b-3p
- hsa-miR-93-5p
- hsa-miR-98-5p

microRNA set: GO0030097 hemopoiesis
